Organism: Homo sapiens
Source: miEAA, NPInter mature

microRNAs (3):
hsa-miR-16-1-3p, hsa-miR-455-3p, hsa-miR-744-3p

microRNA set: PLEKHM2
